MP_DECREASED_HEART_ENZYME_COENZYME_ACTIVITY
Mus musculus, MSigDB 2026.2.Mm, Mammalian Phenotype Ontology

reduced ability of any enzyme or their cofactors, to act as catalysts to induce chemical changes in other substances in the heart

Exact source: MP:0014966

Members (5):
Ccs, Galc, Lpin1, Myh6, Tpi1
